Neurog2 (neurogenin 2)
Mus musculus, ChIP-Atlas target genes

Method: ChIP-seq peaks within 1 kb of the transcription start site, averaged over public experiments; at most 1,000 genes are listed

Genes ranked by mean peak score (1000):
Hes6, Btbd17, Tsku, Gm4791, Rimbp3, Pcbp4, Dll3, Gspt1, Srrm4, Cbfa2t3, Sema3g, Susd2, Chd7, Tagln3, Slc9a9, Nsg2, Hlcs, Fgd4, Mbd6, Smim13, Krtap10-31, Exosc9, Eif4e3, Cdc20b, Slc39a11,
Krtap9-1, Fmn2, Serping1, Krtap9-21, Mfap4, Krtap10-33, Neurod1, Krtap9-22, Krtap9-20, Ppp1r14b, Tbc1d8, Rabl2, Plekhb1, Fyn, Atad1, Mrgpre, Cbx5, Lgi4, Dennd2a, Brsk2, Gar1, Magi1, Arhgef10l, Fam98a, Tmem119,
Sgpp2, Krtap4-2, Actrt3, Krtap10-21, Fasn, Tbata, Plpp7, Kdm4c, Krtap10-28, Poglut3, Zbtb18, Krtap4-25, Fer, Pdia5, Baz1b, Krtap5-20, Krtap10-22, Krtap10-23, Vps26c, Prmt8, B3galt4, Mxd3, Rab18, Deaf1, Eya2,
Nob1, Riok3, Lrba, Krtap4-7, Fam110a, Birc5, Pierce2, Ccpg1, Krtap5-1, Tef, Wfs1, Pcm1, Cdcp2, Eps8l2, Cirbp, Adnp, Tfeb, Frmd4a, Top6bl, Krtap4-1, Prom1, Tbrg1, Krtap10-24, Slc39a3, Acsf3,
Krtap10-30, Nckap1, Zc3h12c, Cpap, Azin1, Ptk7, Ctcfl, Shisa2, Gadd45g, Ccdc9b, Txndc9, Eif5b, Cdpf1, Smim7, Tmem203, Ndor1, Serpini1, Pdcd10, Mybpc1, Mro, Krtap2-22, Zbtb12, Prkar1a, E2f1, Ost4,
Or13a19, Tubb4a, Borcs6, Gucy2g, Krtap10-10, Tmub1, Smtn, Gm536, Fem1b, Zhx3, Trp53bp1, Zfp983, Abcg2, Rccd1, Krtap10-29, Nfe2l3, Aqp6, Naca, Cfap144, Poll, Dpcd, Rbm24, Nap1l1, Ccdc149, Rsad1,
Osbpl3, Galk2, Krtap2-20, Megf8, Pla2g15, Frrs1l, Itgbl1, Ly6e, Krtap10-34, Lrp8, Slc18a3, Chat, Foxp2, Krtap10-4, Pou5f1, Stxbp2, Chd9, Ado, Xkr7, Gls, Ppp4r2, Plcxd1, Spg11, Ypel3, Slc1a2,
Bche, Ssc5d, Sertad3, Sec61b, Alg2, Gdpd1, Dock6, Kif13b, Ssx2ip, Krtap10-20, Fabp7, Cfap44, Runx1t1, Ldaf1, Nktr, Got2, Krtap4-16, Clasp2, Castor2, Mafa, Il11ra1, Asb16, F2r, Ttll7, Itfg2,
Bco1, Pnma8b, Krtap4-26, Ccdc134, Tgfbrap1, AI597479, Ank2, BC024063, Wdr47, Nme1, Krtap4-6, Trim62, Usp28, Rtkn, Zfp367, Zfp963, Idnk, Nudt19, Syt17, Ntf3, Zfp938, Eml1, Slc7a4, Pgk1, Trpv6,
Kxd1, Paxip1, Neurod2, Map1lc3b, Nkain4, H4c9, Bax, Uba6, Pakap, Tmem120b, Rcan1, Akr1b8, Tmed3, Nnt, Eda2r, Rufy1, Gm973, Gigyf2, Rhbdl3, Pacs2, Ticam2, Mnat1, Pcsk2, Gpam, Myl12b,
Krtap4-20, Coq2, LTO1, Cpsf6, Hectd3, Zfp846, Rab11fip1, Sbk1, Trim80, Oxtr, Mapk7, Gss, Nono, E2f7, Mvd, Pigz, Fabp5, Lrtm2, BC052040, Krtap4-21, Pxdn, Nop14, Grk4, Ypel5, Ttc7,
Tbl2, Rgs8, Tfap4, Cnr2, Urod, Ahdc1, Slc1a5, Dusp3, Krtap10-35, Camta2, Ncoa1, Arhgef37, Diaph3, Vps51, Mapre2, Zdhhc16, Exosc1, Arhgap24, Sct, Syne1, Schip1, AI987944, Snca, Ldb1, Necap1,
Mef2b, Krtap10-27, Vgll3, 1700113H08Rik, Nsd3, Cacna2d4, H3f3b, Rnf112, Cdk20, Ndst4, Cd63, Tpi1, Krtap4-13, Wwc1, Celf3, Gpcpd1, Numbl, Tmem80, Ddr1, Gck, Srsf2, Zmym6, Inava, Mymx, Mfsd11,
Dnhd1, Gpr150, Kmt2b, Cimip5, Gamt, Krtap2-4, Bri3bp, Slc29a1, Def8, Cmpk1, Krtap1-3, Ptprs, Zfp3, Dusp10, 1700056E22Rik, Dscc1, Ctnna2, Rap2b, Ppib, Csrp2, Pgm2l1, Chgb, Or13a24, Mei1, Ano7,
Dyrk2, Fam217a, Cherp, Uba5, Acad11, Krtap4-22, Cln6, Chchd1, Tmem131l, Cibar2, Tfb1m, Ccdc171, Sema6c, P2ry2, Myo10, Hdac11, Slf2, Xkr4, Neurog2, Krtap9-5, Med13, Dcaf4, Elavl4, Ckmt2, Art1,
Rdh13, Cyp27a1, Xxylt1, Thsd7b, Fbxl22, Tpk1, Spag9, Tcp11, Glrx3, Hcfc2, Asah1, Zmym4, Ibtk, Map1a, Arsj, Rhov, Isca1, Nfam1, Epb41l5, Vps18, Fnbp1, Slc31a2, Rpusd2, Caap1, Ankrd6,
Pradc1, Cct7, Bicd1, Krtap4-8, Zfp647, Tcerg1, Wapl, Slc17a5, Rxrg, Spata32, Dclre1c, Prickle2, B9d1, Abcf1, St7, Kcnip2, Serpinb6a, Ucp2, Nufip2, Psmg2, Mars2, Cep76, Mctp1, Clvs1, Tecpr1,
Camk2a, Rhot1, Pdp2, Cd9, Pcyox1l, Pgs1, Slc60a1, Ube2d3, Spock2, Utp14b, Epha6, Acsl3, Krtap4-9, Cdc7, Zc2hc1a, Serpinb8, Rfc5, Mpzl3, Dnajc1, Fbxw11, Crip2, Zfp110, Cd55, Slain1, Tmem121b,
Gga2, Kcnmb1, Apbb1, Or10q3, Specc1l, Arfip1, Scrn1, Jtb, Fam111a, Gprin3, Gpt2, Lrrtm2, Homer2, Bbs2, Sulf1, Invs, Erp44, Rmc1, Tepsin, Ndufaf8, Tmtc4, Bhlha15, Myadm, Sugp2, Phc1,
Armc6, Hyls1, Trappc11, Rwdd4a, Rap1gap, Cd2ap, Triap1, Gatc, Tsen2, Pomgnt2, Pkd1, Stmn4, Zfp781b, Gm3055, Arb2a, Fbxl16, Fermt2, Wdr45b, Tead2, Ripply1, Asmt, Trim41, Dmwd, Gpr35, Atoh7,
Krtap1-4, Spns1, Nat3, Ndufb5, Mrpl47, Mlycd, Med9, Zfp667, Trim17, Agtrap, Fam53b, Psmd3, Kcnh2, Zbed3, Rora, Fem1c, Krtap9-3, Inka2, Ctsc, Rbfox2, Cpne9, Pdlim1, Arhgap32, Akap7, Hs3st3b1,
Mad2l2, Foxn2, Rbm14, Tmt1a, Gm21992, Optc, Gramd1b, Zbtb47, Sh3glb1, Crtc3, Map2k6, Rimbp2, Dpp6, Smyd4, Rpa1, Tpm4, Cald1, Smarca5, Naa25, Tsc22d4, Pomt2, Nsun3, Gstz1, Llph, Rbfox3,
Psg16, Tph2, Nxn, Kiz, Dtx1, Arhgap12, Hic2, Knstrn, AW146154, Mks1, Ppp1r18, Cdc34, Asb8, Klhl34, Septin3, Atg16l2, Zfp51, Ebf2, Slit1, Kptn, Oasl1, Gne, Cdc37, Arsb, Rpl32,
Urgcp, Pink1, Esco1, Sptbn2, Osbpl1a, Ppm1h, Pitpnm2, Inpp4b, Arhgef3, Tubb6, Snx30, Ythdc1, Zeb2, Trim27, Adgb, Erbb3, Pkib, Spred2, Npas4, Prr5, Rnf187, Shisa3, Ndufaf3, Myh3, Plekhf2,
Mindy1, Stip1, Mtnr1a, Fyco1, Akap13, Sfi1, Btla, Cfap58, Rnf222, Cnpy1, Sspn, Stam, Zfp473, Vrk3, Amd2, Amd1, Zfp433, Lzts1, Gm32687, Akap5, Wdtc1, Arhgef9, Tmem158, Ntaq1, Hmox1,
Triqk, AW549877, Abcb6, Sh3gl1, Kcnip3, Zfp385b, Spata6, Ppp1r10, Ubap2, Mxd1, Epn3, Pdzd7, Boll, Proser2, Aanat, Rcor2, Fhit, Taf4, Elapor1, Cfap276, Gm2a, Tbc1d30, Rbm20, Dbx2, Plcd3,
Lrrn2, Pcx, Pkp4, Ufl1, Tasp1, Glipr2, Zfp607b, Iqsec3, Zc3h12b, Yod1, Pfkfb2, Sybu, R3hdml, Miga2, Hif1a, Dstyk, Dnlz, Lima1, Tfg, Erich6, Gabpb2, Xbp1, Slc52a3, Exd1, Chp1,
Rad51ap1, Ferry3, Tacc2, Smap2, Pnpla8, Slc35a5, Atg3, Prrt3, Nwd1, 5031439G07Rik, Mturn, Mrpl21, Ighmbp2, Adamtsl2, Klc1, Krtap2-21, Wdr95, Tmem9, Dph5, Polr1d, Lnx2, Elmod2, Dpysl2, Ccdc148, Eno1,
Chd8, Zfp672, Zscan25, Med18, Lmcd1, Nup42, Acbd3, Ahsa2, Mchr1, Ccnl2, Tamm41, Ercc4, Erich1, Selenom, Nup85, Sox12, Jakmip2, Zfp592, Srsf5, Tbl3, Drg2, Onecut1, Agbl3, Krtap16-1, Zfp82,
Ppp1r12b, Hip1, Krtap31-1, Elmo1, Insig1, Polr3gl, Tonsl, Smarca4, E030030I06Rik, Nckap5l, Pafah1b1, Bend3, Cep162, Mcm2, Zfp710, Exoc4, Akap19, Msrb3, Tex26, Sgip1, Iqgap2, Ccno, Stk36, Rnf25, Ddit4,
Kctd8, Eef2, Ppat, Paics, Ccdc25, Utp23, Pccb, Vegfd, Gcnt2, Gon4l, Csnk1g2, Palld, Catip, Smndc1, Hapln1, Ankrd24, Carmil1, Zfp105, Mef2a, Uqcrfs1, Rhob, Patl1, Bnip3l, Carhsp1, Acly,
Cnnm1, Coq10a, Nfatc2, Crct1, Alcam, Vps37d, Bpifa3, Ddx59, Lrrfip1, Nrcam, Afmid, Snap47, Jmjd4, Ptk2b, Ndufa13, Nsa2, Gfm2, Cbln3, Enpp3, Tmtc1, Lamp5, Ggnbp2, Gulo, Acss3, Acot7,
Ralbp1, Uros, Bccip, Rb1cc1, Ca3, Ppp1r3e, Tpcn1, Drc10, Alk, Ttk, Setx, Pcif1, Rcn2, Gm10509, Ccn3, Cntn2, Sprn, Smim14, Ybx3, Smim5, Rpp25l, Pnma2, Or52a24, Synrg, Fam135b,
Lyst, Ptprj, Sh2b2, Cenpm, Surf6, Tecpr2, Cinp, Ppil4, Naa15, Fubp3, Zfp106, Lars2, Zfp13, Dleu7, Rbm39, Kcnn2, Osbpl5, Dmxl1, Pabpc5, Alg10, Tmed4, Hpdl, Adamts8, Nuak1, Cfap20dc,
Rps10, Krt24, Slc4a2, Tut1, Clic4, Fchsd2, Fndc11, Tssk6, Tmem191, Eef1a2, Miso1, Lfng, Osbpl8, Plcxd2, Rnf11, Limk2, Dclk1, Mapk8ip1, Tbc1d13, Snn, Slc37a1, Map2k2, 1700012B09Rik, Rab3d, Fam89a,
Cisd1, H3c6, Zfp655, Gm10406, Slc38a12, Nat9, Arf1, Ube2d1, Sh3bp5l, Atf4, Trim39, Naa60, Rpe, Cep131, Mon2, Grip1, Spdye4b, Rbak, Rab27a, Zfp553, Tlr2, Dmkn, Stk33, Dnmbp, Antxr2,
Mxd4, Cacng2, Spsb4, Tgfbr3, Cryba1, Herpud2, Trib1, Gm2237, Arhgap44, Ppp3ca, Ddhd1, Scp2, Tlcd3a, Nagk, Thap1, Tmem175, Gak, Cipc, Acaa2, Mrps16, Robo2, Hnrnpl, Ndst1, Pcolce, Ect2,
Dusp23, Dapk1, Stxbp5, Senp7, Foxf2, Upk3bl, Or10c1, Thpo, Mfap3l, Sez6l, Tubb3, P3h4, Fhip2a, Stag1, Galntl6, BC030500, Ubr7, Hspb9, Tmbim1, Akr1b1, Map3k1, Dpysl3, Slc35g1, Ints10, Fundc2,
Ubqln4, Nme2, Lamtor2, Btbd19, Blmh, Dusp26, Cyp4x1, Foxred2, Zfp882, Rgmb, Slc12a6, Fut1, Trim8, Copz1, Spns2, Plekhm1, Mtmr6, Ggt5, Zfp62, Rab34, Tet3, Tgif2, Rab1a, Abracl, Jam2,
Gzf1, Gas2, Zkscan2, Sfr1, Rnf185, Nudcd1, Eny2, Mmp2, Micall1, Pias1, Ints8, Fmnl3, Tmem87b, Ift22, Pgm2, Krtap31-2, Relch, Pign, Micu2, Fndc8, Rnf214, Pcsk7, Dnaaf2, Asb2, Plekhm3
